Organism: Homo sapiens
Source: Human Phenotype Ontology gene annotations

Genes with this phenotype in their diseases (1):
- RASA1 (RAS p21 protein activator 1): Parkes Weber syndrome (ORPHA:90307, occasional)

Further genes annotated to more specific terms (1):
PIK3CA

Phenotype: Hypertrophy of the upper limb
Abnormal increase in size of the upper limbs (due to an increase of the size of cells).
Identifier: HP:0010484
Synonyms: Increased size of upper limb
Parent terms: is a Abnormality of the upper limb
Child terms with annotated genes: Hemihypertrophy of upper limb (1)
